DNA metabolic process
Pseudomonas aeruginosa PAO1, Gene Ontology annotations

Any cellular metabolic process involving deoxyribonucleic acid. This is one of the two main types of nucleic acid, consisting of a long, unbranched macromolecule formed from one, or more commonly, two, strands of linked deoxyribonucleotides.

Identifier: GO:0006259
Synonyms: cellular DNA metabolism; DNA metabolism
Parent terms: is a nucleic acid metabolic process
Child terms with annotated genes: DNA replication (35); DNA topological change (6); DNA replication initiation (4); DNA repair (83); base-excision repair, AP site formation (3); DNA damage tolerance (2); DNA modification (2); DNA catabolic process (4); DNA recombination (43); DNA integration (11); DNA strand elongation (1); DNA-templated DNA replication maintenance of fidelity (4); resolution of DNA recombination intermediates (2); DNA biosynthetic process (17)
Aspect: biological process
Evidence codes: IEA electronic annotation

Genes annotated directly: involved in, IEA (7):
dinB gyrA ligA mutL parC recA sbcD

Further genes annotated to more specific terms (127):
- ada (O6-methylguanine-DNA methyltransferase)
- alkA (DNA-3-methyladenine glycosidase II)
- crc (catabolite repression control protein)
- dnaA (chromosome replication initiator DnaA)
- dnaB (replicative DNA helicase)
- dnaE (DNA polymerase III subunit alpha)
- dnaG (DNA primase)
- dnaN (DNA polymerase III subunit beta)
- dnaQ (DNA polymerase III subunit epsilon)
- dnaX (DNA polymerase III subunits gamma/tau)
- eddB (extracelullar DNA degradation protein EddB)
- endA (DNA-specific endonuclease I)
- gyrB (DNA gyrase subunit B)
- himA (integration host factor subunit alpha)
- himD (integration host factor subunit beta)
- holA (DNA polymerase III subunit delta)
- holB (DNA polymerase III subunit delta')
- holC (DNA polymerase III subunit chi)
- hupB (DNA-binding protein HU)
- lexA (LexA repressor)
- mfd (transcription-repair coupling factor)
- mutM (formamidopyrimidine-DNA glycosylase)
- mutS (DNA mismatch repair protein MutS)
- mutY (A/G-specific adenine glycosylase)
- nrdD (anaerobic ribonucleoside triphosphate reductase)
- nth (endonuclease III)
- ogt (methylated-DNA--protein-cysteine methyltransferase)
- PA0257 (hypothetical protein)
- PA0329 (hypothetical protein)
- PA0445 (transposase)
- PA0591 (protein ApaG)
- PA0608 (phosphoglycolate phosphatase)
- PA0669 (error-prone DNA polymerase)
- PA0670 (hypothetical protein)
- PA0671 (hypothetical protein)
- PA0715 (hypothetical protein)
- PA0716 (hypothetical protein)
- PA0728 (bacteriophage integrase)
- PA0787 (hypothetical protein)
- PA0978 (hypothetical protein)
- PA0979 (hypothetical protein)
- PA0983 (hypothetical protein)
- PA0986 (hypothetical protein)
- PA0987 (hypothetical protein)
- PA1031 (DNA recombination protein RmuC)
- PA1045 (ATP-dependent DNA helicase DinG)
- PA1135 (molecular chaperone Hsp31/glyoxalase)
- PA1154 (hypothetical protein)
- PA1193 (hypothetical protein)
- PA1368 (hypothetical protein)
- PA1372 (hypothetical protein)
- PA1405 (helicase)
- PA1527 (hypothetical protein)
- PA1865 (Fanconi-associated nuclease)
- PA1937 (hypothetical protein)
- PA1938 (hypothetical protein)
- PA2138 (multifunctional non-homologous end joining protein LigD)
- PA2150 (non-homologous end joining protein Ku)
- PA2221 (hypothetical protein)
- PA2613 (recombination factor protein RarA)
- PA2732 (hypothetical protein)
- PA2734 (hypothetical protein)
- PA2803 (hypothetical protein)
- PA2844 (hypothetical protein)
- PA2974 (hydrolase)
- PA3008 (cell division inhibitor SulA)
- PA3019 (ABC transporter ATP-binding protein)
- PA3140 (hypothetical protein)
- PA3142 (hypothetical protein)
- PA3144
- PA3172 (phosphoglycolate phosphatase)
- PA3198 (hypothetical protein)
- PA3263 (recombination associated protein RdgC)
- PA3306 (hypothetical protein)
- PA3596 (methylated-DNA--protein-cysteine methyltransferase)
- PA3867 (DNA invertase)
- PA3868 (hypothetical protein)
- PA4010 (3-methyladenine DNA glycosylase)
- PA4171 (protease)
- PA4172 (nuclease)
- PA4282 (exonuclease)
- PA4336 (hypothetical protein)
- PA4392 (hypothetical protein)
- PA4400 (hypothetical protein)
- PA4583 (hypothetical protein)
- PA4634 (hypothetical protein)
- PA5177 (hydrolase)
- parE (DNA topoisomerase IV subunit B)
- pfpI (protease PfpI)
- phnX (phosphonoacetaldehyde hydrolase)
- phr (deoxyribodipyrimidine photolyase)
- polA (DNA polymerase I)
- polB (DNA polymerase II)
- priA (primosome assembly protein PriA)
- pslN (hypothetical protein)
- radA (DNA repair protein RadA)
- recB (exodeoxyribonuclease V subunit beta)
- recC (exodeoxyribonuclease V subunit gamma)
- recD (exodeoxyribonuclease V subunit alpha)
- recF (DNA replication and repair protein RecF)
- recG (ATP-dependent DNA helicase RecG)
- recJ (single-stranded-DNA-specific exonuclease RecJ)
- recN (DNA repair protein RecN)
- recO (DNA repair protein RecO)
- recQ (ATP-dependent DNA helicase RecQ)
- recR (recombination protein RecR)
- rep (ATP-dependent DNA helicase Rep)
- rnhA (ribonuclease HI)
- rnhB (ribonuclease HII)
- rnt (ribonuclease T)
- ruvA (Holliday junction ATP-dependent DNA helicase RuvA)
- ruvB (Holliday junction ATP-dependent DNA helicase RuvB)
- ruvC (crossover junction endodeoxyribonuclease RuvC)
- sbcB (exonuclease I)
- ssb (single-stranded DNA-binding protein)
- sss (site-specific tyrosine recombinase XerC)
- tag (DNA-3-methyladenine glycosidase I)
- topA (DNA topoisomerase I)
- ung (uracil-DNA glycosylase)
- uvrA (excinuclease ABC subunit A)
- uvrB (excinuclease ABC subunit B)
- uvrC (excinuclease ABC subunit C)
- uvrD (DNA-dependent helicase II)
- xerD (site-specific tyrosine recombinase XerD)
- xseA (exodeoxyribonuclease VII large subunit)
- xseB (exodeoxyribonuclease VII small subunit)
- xthA (exonuclease III)
